Organism: Homo sapiens
Source: Harmonizome dataset GeneRIF Biological Term Annotations
Set type: biological term
Association: gene-biological term associations from literature-supported statements describing functions of genes
Measurement: association by literature curation

Genes (15):
- ATOH1 (atonal bHLH transcription factor 1)
- BRAF (B-Raf proto-oncogene, serine/threonine kinase)
- CAGE1 (cancer antigen 1)
- CAV1 (caveolin 1)
- CDH1 (cadherin 1)
- CLDN18 (claudin 18)
- CTNNA1 (catenin alpha 1)
- ERBB2 (erb-b2 receptor tyrosine kinase 2)
- KRAS (KRas proto-oncogene, GTPase)
- MUC4 (mucin 4, cell surface associated)
- MUC5AC (mucin 5AC, oligomeric mucus/gel-forming)
- PSEN2 (presenilin 2)
- REG4 (regenerating family member 4)
- SFN (stratifin)
- SOX2 (SRY-box transcription factor 2)

Set: signet
